Organism: Homo sapiens
Source: KEA3, mentha library
Content: binding partners from mentha

Interacting proteins (14):
EFNA5 KLRG2 PTEN GRB10 HSP90AA1 NHERF1 DNMT3B GRB2 NCK1 GRB7 HSP90AB1 ACP1 CBL PRKCG

Kinase: EPHB1 (EPH receptor B1)
